Organism: Homo sapiens
Source: Enrichr library DisGeNET
Set type: genes associated with a disease
Resource: https://www.disgenet.org

Genes (16):
CDKN3, VEGFA, ICAM1, HLA-A, TNF, HLA-DQB1, GNAO1, MASP2, HLA-DQB2, ERVK-19, ERVW-4, CYP2C19, ERVK-11, SELPLG, IFNG, ABCB1

Gene list: Erythema Multiforme
